Compound: Kinome_858
Species: Homo sapiens
Database: DSigDB
Evidence: kinase inhibitor profiling, Roche panel

Targets (18):
- PRKX (protein kinase cAMP-dependent X-linked catalytic subunit): Ki 1.0 nM
- CAMK2G (calcium/calmodulin dependent protein kinase II gamma): Ki 3.98107 nM
- AKT3 (AKT serine/threonine kinase 3): Ki 5.01187 nM
- PRKCG (protein kinase C gamma): Ki 6.30957 nM
- CDK8 (cyclin dependent kinase 8): Ki 1.58489 nM
- PRKD3 (protein kinase D3): Ki 3.98107 nM
- PRKAA1 (protein kinase AMP-activated catalytic subunit alpha 1): Ki 10.0 nM
- RPS6KA5 (ribosomal protein S6 kinase A5): Ki 5.01187 nM
- DYRK3 (dual specificity tyrosine phosphorylation regulated kinase 3): Ki 5.01187 nM
- PIM3 (Pim-3 proto-oncogene, serine/threonine kinase): Ki 10.0 nM
- PRKG2 (protein kinase cGMP-dependent 2): Ki 12.5893 nM
- PRKG1 (protein kinase cGMP-dependent 1): Ki 10.0 nM
- PIM1 (Pim-1 proto-oncogene, serine/threonine kinase): Ki 5.01187 nM
- CDC7 (cell division cycle 7): Ki 0.794328 nM
- CDC42BPA (CDC42 binding protein kinase alpha): Ki 7.94328 nM
- AKT2 (AKT serine/threonine kinase 2): Ki 10.0 nM
- CDK5 (cyclin dependent kinase 5): Ki 12.5893 nM
- PIM2 (Pim-2 proto-oncogene, serine/threonine kinase): Ki 10.0 nM
